Organism: Homo sapiens
Source: DisGeNET, all sources
Class: Finding

Score 0.1 to 0.3 (9):
- AVPR2 (arginine vasopressin receptor 2)
- CACNA1D (calcium voltage-gated channel subunit alpha1 D)
- CYP11B1 (cytochrome P450 family 11 subfamily B member 1)
- CYP17A1 (cytochrome P450 family 17 subfamily A member 1)
- HSD11B2 (hydroxysteroid 11-beta dehydrogenase 2)
- KCNJ5 (potassium inwardly rectifying channel subfamily J member 5)
- NR3C2 (nuclear receptor subfamily 3 group C member 2)
- SCNN1B (sodium channel epithelial 1 subunit beta)
- SCNN1G (sodium channel epithelial 1 subunit gamma)

Disease: Decreased circulating renin level
UMLS: C1845206
